# LC-1-SQ

Organism: Homo sapiens
Source: Harmonizome dataset COSMIC Cell Line Gene Mutation Profiles
Set type: cell line
Association: gene-cell line associations by mutation of gene in cell line
Measurement: gene mutation by data aggregation

A immortal human cell line cell that has the characteristics: Parent cell line of LC/sq-SFthe same patient as RCB0439 LC-F. Cell growth is slow. (Cell Line Ontology, CLO_0050045)

Genes (800):
DSG2 RETSAT PRMT8 MUC19 URB1 CMIP FBXL2 HAP1 KLHL10 MMP20 OR2T33 OASL RUBCNL MUC16 ZNF225 PTPRA SERPINI2 POTED SIKE1 TCHHL1 UPK1B MYH9 G3BP1 MYH15 QRICH2
PDE1C KNL1 KRT31 ARHGEF17 STEAP1B RUFY3 DOCK9 SCGN NFE2L3 KIAA1210 AFF3 AIFM3 KANK4 OPN4 HARS2 COL12A1 ADAM20 OR6C65 MAP2 PCDH18 COL6A3 TAF6 TGFBI VPS72 OR5L2
ZC3H11A SUDS3 ITPK1 PRSS16 PIK3AP1 TPMT NLRP3 KLF10 FRMPD1 PTPRN POP1 ZNF778 ITPRID1 ZIC5 S100A11 ECT2L PDE5A UTRN MB21D2 PCDHA9 ADCY1 EFCAB10 OR52K2 POM121 CACNA2D1
HBB FBLN2 SLC2A2 CEP126 GSDMD OAS2 OR8H2 GPER1 MYO15A ATP2C1 NLRP11 PWP2 CHMP2B PIGW FHIT WDR27 OR4D9 NSD1 AMBRA1 EDN3 ABCA5 SLC45A4 NME6 ZNF600 MASP1
RXFP2 ACAP2 HNF4G DHX34 HNRNPA2B1 HMCN1 MTR LRRC55 IDS CFAP57 RXYLT1 ALK CCDC158 ZFHX3 EVPL SEC31B MUC13 DDX11 ADCY7 RGS4 FLT4 LAMC1 SLC26A5 UNC5D PC
IL2RB PKN1 SLC19A2 MCM3 AKAP13 PHTF2 MAST4 DCK OLFM3 MTUS2 RYR3 ITPR2 KCNJ12 OR5AC2 PLSCR4 ACSS2 PKD2 SUOX TNIK VPS13B ZNF611 NRG3 DNAJC1 GABRR3 DRC9
AVL9 S1PR2 SHPRH AGAP2 WDR5B LRATD1 ZNF689 CASP7 PRSS38 CHUK RELL2 PARP8 ZSWIM5 CNTRL TLR7 PLOD3 APOB KAT7 PRAG1 MTHFD2L ZNF675 NLRP14 CIZ1 CLEC4G HLCS
THBS2 NLRP12 CFAP43 SLFN12L BEND4 TMEM132C WASF1 AQP7 ADAMTS12 HELQ PRB4 HSPA12B ZNF652 EPS15L1 CACNA1E ZHX2 TRIM32 NPAS2 PPT2 F2RL1 ERVW-1 TTC39B ZNF709 DMXL1 ZFHX4
ANLN ITIH2 ZNF83 SACS GRM8 CCR6 TET1 ACTC1 MIOS FSTL5 SYNE1 ANO3 DNAH9 HYDIN SEC14L1 PEAK1 CNTROB KRTAP13-1 PCDHGA9 SENP2 MGAM ZNF347 MFN1 FAM186B ERLEC1
LPAR6 SENP5 ZBBX PLXNA2 OR8K5 INSM1 COL13A1 OR5D14 WDR17 EGLN1 NPHP4 SLC4A2 SPATA16 AGTPBP1 FAT1 OR5V1 SYNE2 OR10Z1 SLCO1B3 TRIM23 PCDHA6 ZAR1L LMBRD1 ABAT BICD2
MAB21L2 OR2T8 WDFY4 SEL1L2 CDH1 RAB5C NFATC2IP PCDHAC2 NOX5 SLC6A19 PCDHGA7 ZFYVE27 HSD17B7 CD109 PTAFR SPINK5 IMPG2 DACT1 XKR3 PRR16 NR3C2 LAIR2 TBC1D8 CNGB3 MS4A8
CLEC16A SEC24A SPEN SCN11A KPNA2 KLK12 ACOXL FLNC MRPS14 TRMT5 BCAN APOBEC4 BARD1 TM7SF3 ADAMTSL3 IGHMBP2 LPP PRR5 PHLPP1 PCDHGA11 GARNL3 DRC3 AARS2 TRPA1 MARS2
TEX14 AMY2A TCP10L3 CEP43 MUC5B NUTM2D ZNF208 KCNA4 ADAMTS18 HNRNPA3 SHCBP1L TMEM63C MYO6 ZNF788P PLSCR2 SLC35A1 NR1D2 NAPA VWF TMPRSS11B ZNF724 CTLA4 ZNF800 E2F7 NMUR1
FREM1 HNF1A BTN2A2 TMEM91 TONSL ZNF8 PRX MED27 PLD6 DSP MMP19 TRIM68 GALNT5 ORC3 APBA1 PATZ1 BCAS1 PPP1R9A OR10K2 SLC44A5 BCL9L CRYBG1 IGFALS CCDC85A NR3C1
CSMD3 RASA2 EPB41L1 CSF3R SCUBE1 ZNF394 TMEM63B TNS2 ADGRG2 PCDHB15 ADGRA1 TBC1D3P2 TFAM CEP350 NXPH2 USPL1 KMT2C ITGB4 PPP3R2 ZNF768 SLC35E3 CNPY1 PCDHGB7 HEG1 LRCH3
PSTPIP1 SF3B1 DMD CRB2 SRSF2 BNIPL CIT SERPINB8 NEDD4 DNAJB12 MYH4 FHIP2A QRSL1 CMYA5 ZNF646 PRR14L ATP10D KRT34 FASTKD5 ATP2A2 TOX RALGAPB AHCTF1 RAD54B SPEF2
NAV3 BMP5 ANKRD6 PLCH1 NMBR G6PC1 PKHD1L1 RAD18 ZSCAN18 CA14 TRPM6 LRFN5 OR51V1 FCRL2 ZNF215 AADACL2 TRPC1 TBX5 SLC26A1 RALY PCSK5 DLG1 VEPH1 SLC25A48 CEP120
DNAH11 TPO BTN2A1 DTX1 ATP13A4 OR5H14 DCAF8L1 ZNF725P JCAD ADGRB1 BCKDK SEC31A FOLR2 COBLL1 HSPA14 TRIB2 OTUD1 SEPTIN7 NEXMIF SLC26A8 SNX27 BAHCC1 PNLIPRP3 FLRT2 TOM1L2
DNAH7 YTHDC2 ZIC1 ASB3 MROH2A LYST KIF20B IGSF10 PER3 SLC34A2 PYY DSG3 MMRN1 OR10J3 PCDH10 ASXL3 ATAD2B NBPF20 IFT122 CDH23 SLC30A6 YEATS2 SORCS3 TP53 ZNF415
MYH7 ATRIP FLT3 H1-3 CDH10 RNF126 TSC22D1 PIK3R4 ARHGEF40 DNAJC21 ZRSR2P1 CFAP92 INTS3 SLC12A7 ZNF451 KLHL40 ERBB2 SMG1 NF1 ARHGAP42 SPPL2C ZNF586 COMMD4 TH IL12RB2
PPIA MID1IP1 UNC13D LATS1 NFE2L2 BBS4 ZNF521 CRTC2 TMEM147 SLC6A11 SATL1 TNN UNC5A ICAM2 GRIA4 SOX2 LSAMP ODF1 RTKN GFRAL ABCA13 LAMB4 MYH8 NRXN1 KDM5B
DNAH1 NASP IGSF8 SELENBP1 SRRM4 METTL6 CCDC163 ATXN3 MIPEP IGHV1OR21-1 CDC27 ZZEF1 EFL1 XPNPEP1 SUPT6H IGFBP4 SRMS ZNF536 DKK3 CCN6 SSR2 TUSC3 LAMA1 SLFN13 TSPOAP1
NACA ADCY10 PIEZO2 SCRIB RGS12 NAV1 ZNF274 GFER NET1 KL SPTBN2 NBAS PCDHGC5 SLC66A1 TMTC4 DOCK3 FRG1 DZANK1 MAN2C1 OPRM1 HCN1 NUTM2A RAG1 WASL PLXNB1
TAS1R2 SVEP1 TAPT1 BRWD1 OR4N4 CC2D1A BUD31 TNR SMAP1 EID1 MNS1 FLVCR1 PAF1 GK2 GIN1 ITGA1 ZC3H4 STOX1 ANOS1 LAMTOR5 IGHV1OR15-9 NFKBIZ BCO1 TMCC2 RTTN
EPB41L3 ZNF705G SEC14L3 HYLS1 ATP2B2 OR2W1 KRR1 KRT5 MYCBP2 FCGBP VCL CACNG6 TFB2M KLHDC1 SLC19A3 MDN1 PGLYRP2 YARS2 DNAH5 TRPV6 PDZK1 IPO9 ATP8A2 SIRT7 COG1
SKIC8 TTK IGDCC4 DISP2 MED15 PCNX2 KIF1B PSG5 MAN2B2 TCERG1L LCT ARHGAP11A KIAA1671 AEN SNCAIP PIK3R1 RNASEH2A HNRNPUL1 SLC2A12 HBE1 FOXJ2 RYR2 CTNNA2 PCDHGC3 COL5A2
ZNF512 PPP2R2D VPS13D RBL2 OSBPL3 RTF2 ABTB1 SBF1 BRPF3 ERI2 GLYCTK NOBOX RORB ZNF626 ADCY3 LIPI FAT3 ATRNL1 KCNQ5 LIPC MDC1 ODAD3 PEX1 HEPH RABIF
OR51I2 KMT2D NFATC3 FBXO30 ZNF135 SGCE TTBK1 TTN PIWIL1 STARD9 AIFM2 MCM4 MRPL33 SPTA1 ZNF662 FOLH1B DDX60L FRG2B SLC29A4 RPL10L GLUD2 ELOF1 CD82 ZNF304 MVD
PRKAA1 DYNC2H1 GCKR AKAP9 NSUN3 CARD8 XPA MFSD11 ZBTB48 NCAN CEACAM16 ASTN1 PDPN CDH8 CADM3 HIP1R ELP1 RUNDC1 ZNF638 DOCK1 CCNG2 CPA3 LHX5 CNOT9 HERC2
MED23 PRDM9 PCDH20 DLG2 MRGPRD CSPG5 PCDH15 EPHX1 FYB1 IQCK PCSK4 GPR137 PCLO NLRX1 CTIF MUC5AC EGFLAM ZNF862 NES TAP1 OR52A1 TIE1 TOMM70 FLG TJP3
ZNF16 LMOD1 CSAD NID2 PRTFDC1 DNAH8 INSRR CHRNE MYH7B CCKAR CHD9 KASH5 OR2B3 LIMA1 THAP12 TLR4 MAP7D1 SUSD2 MUC4 DHRS13 FMO1 ADGRB2 PLEKHG4 NAALADL2 OR6F1
RNF148 SLC2A4 OR5T3 PRTG RUFY4 TINF2 ACAN SPNS3 GOLGA3 SOHLH2 RPIA ATXN1 DBF4 COL20A1 RYR1 FAM161B TERB1 CDC42EP1 KCNQ1 HNMT HECTD2 CD276 PRSS42P SCFD1 PTBP3
